Organism: Xenopus tropicalis
Source: Gene Ontology annotations
Aspect: biological process
Evidence codes: ISS sequence or structural similarity

Genes annotated directly (1):
- nsun2 (NOP2/Sun RNA methyltransferase 2): acts upstream of or within, ISS

Further genes annotated to more specific terms (2):
- rbm24 (RNA binding motif protein 24)
- zfp36l2 (ZFP36 ring finger protein-like 2)

GO term: regulation of stem cell differentiation
Any process that modulates the frequency, rate or extent of stem cell differentiation.
Identifier: GO:2000736
Parent terms: is a regulation of cell differentiation
Regulates: regulates stem cell differentiation
Child terms with annotated genes: negative regulation of stem cell differentiation (1); positive regulation of stem cell differentiation (1)
